Relations of Homo sapiens SMG7 in MSigDB transcription factor motif sets, through Pathway Commons

SMG7 has its expression controlled by GTF2A1; GTF2A2; HNF1A; LEF1; MAZ; RUNX1; STAT3.